Gene list: MP_ABNORMAL_CIRCULATING_THYROXINE_LEVEL
Species: Mus musculus
Database: MSigDB 2026.2.Mm, Mammalian Phenotype Ontology
Description: anomaly in the blood concentration of the major hormone derived from the thyroid gland that normally affects cellular metabolism
Exact source: MP:0005475

Members (52):
Agrp, Ahcyl1, Akt1, Ap1g1, B4galt1, Camsap3, Cand2, Crym, Cxcr2, Ddx42, Dhx33, Dio1, Dio2, Dio3, Duox2, Duoxa2, Gcnt4, Gdap2, Ghr, Gpd2, Gt(ROSA)26Sor, Itprid2, Lhx3, Med1, Mlec,
Ncf2, Ncoa1, Ncor1, Oat, Pax8, Pdyn, Pnpla7, Pomc, Pou1f1, Runx2, Sirt1, Skida1, Slc16a2, Slc26a7, Slc30a10, Slc5a5, Tg, Thra, Thrb, Tpst2, Trh, Trhr, Tshr, Ttr, Ucp1,
Vgf, Zmynd11
